Severe periodontitis
Homo sapiens, DisGeNET, all sources

UMLS: C4025886
Class: Disease or Syndrome

Score 0.3 or more (1):
- CTSC (cathepsin C)

Score 0.1 to 0.3 (3):
- IL1A (interleukin 1 alpha)
- IL1B (interleukin 1 beta)
- CXCR4 (C-X-C motif chemokine receptor 4)

Score below 0.1, mostly text-mined (50):
IL6, FBN1, TNF, CRP, ADIPOQ, KLK3, CALCA, CALCR, CAMP, CD14, CD27, COX8A, DEFB4A, F3, FCGR2B, GNRH1, HFE, IBSP, IFNG, IGHA1, IL1RN, IL17A, LEP, LEPR, LGALS9,
LMNA, LTA, MMP1, MSMB, MST1, MT1A, NPY, NTRK1, PF4, SERPINF2, PTX3, TGFB1, TLR4, TPR, TNFSF11, MAEA, BPIFA1, AGBL2, PPP1R2C, TMPRSS13, LMLN, UCN2, C1R, CDKN2B-AS1, DEFB4B
